Compounds and their targets, DGIdb
Organism: Homo sapiens

CAR-T cells targeting HER2: ERBB2 (TTD)
CAR-T Cells targeting HER2: ERBB2 (TTD)
AU105: ERBB2 (TTD)
MVA HER-2 AutoVac: ERBB2 (TTD)
HER2-specific CAR T cell: ERBB2 (TTD)
HER2-CAR T Cells: ERBB2 (TTD)
Anti-CD3 and anti-Her2/neu bispecific antibody-armed activated T cells: ERBB2 (TTD)
ABY-025: ERBB2 (TTD)
HER-2-targeting CAR T Cells: ERBB2 (TTD)
HM-78136B: ERBB2 (TTD); EGFR (TTD)
Recombinant human Erbb3 fragment therapeutic tumor vaccine: ERBB2 (TTD); ERBB3 (TTD)
MVA-BN-HER-2: ERBB2 (TdgClinicalTrial)
VIROSOME-BASED BREAST CANCER VACCINE: ERBB2 (TdgClinicalTrial)
E75: ERBB2 (TdgClinicalTrial)
PX 104.1: ERBB2 (TdgClinicalTrial)
HERZYME: ERBB2 (TdgClinicalTrial)
CIMAGLERMIN ALFA: ERBB2 (TdgClinicalTrial); ERBB3 (TdgClinicalTrial); ERBB4 (TdgClinicalTrial)
MARGETUXIMAB: ERBB2 (antibody; GuideToPharmacology)
KADCYLA: ERBB2 (antibody; MyCancerGenome)
TRASTUZUMAB DUOCARMAZINE: ERBB2 (binder; ChEMBL)
T-DM1: ERBB2 (binder; ChEMBL)
KN-026: ERBB2 (inhibitor; ChEMBL)
HEMAY-022: ERBB2 (inhibitor; ChEMBL)
ZANIDATAMAB: ERBB2 (inhibitor; ChEMBL)
BMS-599626: ERBB2 (inhibitor; ChEMBL, DTC, GuideToPharmacology, MyCancerGenome, TALC, TTD); ERBB4 (inhibitor; ChEMBL, GuideToPharmacology, MyCancerGenome, TALC); EGFR (inhibitor; ChEMBL, DTC, GuideToPharmacology, MyCancerGenome, TALC, TTD)
MUBRITINIB: ERBB2 (inhibitor; ChEMBL, GuideToPharmacology, MyCancerGenome)
CP-724714: ERBB2 (inhibitor; ChEMBL, GuideToPharmacology, TTD)
TAK-285: ERBB2 (inhibitor; ChEMBL, TTD); EGFR (inhibitor; ChEMBL)
S-222611: ERBB2 (inhibitor; ChEMBL, TTD); EGFR (inhibitor; ChEMBL, TTD)
ZENOCUTUZUMAB: ERBB2 (inhibitor; ChEMBL, TTD); ERBB3 (inhibitor; ChEMBL)
MIFANERTINIB: ERBB2 (inhibitor; GuideToPharmacology); EGFR (inhibitor; GuideToPharmacology)
EGFR/ERBB-2 INHIBITOR: ERBB2 (inhibitor; GuideToPharmacology); EGFR (inhibitor; GuideToPharmacology)
ZONGERTINIB: ERBB2 (inhibitor; GuideToPharmacology); EGFR (inhibitor; GuideToPharmacology)
SELATINIB: ERBB2 (inhibitor; GuideToPharmacology); EGFR (inhibitor; GuideToPharmacology)
PIROTINIB: ERBB2 (inhibitor; GuideToPharmacology); ERBB4 (inhibitor; GuideToPharmacology); EGFR (inhibitor; GuideToPharmacology)
MDX-210: ERBB2 (modulator; ChEMBL); FCGR1A (modulator; ChEMBL)
ERTUMAXOMAB: ERBB2 (modulator; ChEMBL, TTD); CD3E (modulator; ChEMBL, TTD); CD3G (TTD)
HER2 INHIBITOR CP-724,714: ERBB3 (CIViC)
9F7-F11: ERBB3 (CIViC)
TX1-85-1: ERBB3 (GuideToPharmacology)
